Organism: Homo sapiens
Source: DSigDB
Evidence: text mining of abstracts

Genes named with it (6):
- TUBE1 (tubulin epsilon 1): PMID 22133291, 23589560, 22390763, 23259428, 21245138, 20179242
- ERBB2 (erb-b2 receptor tyrosine kinase 2): PMID 22048876, 20978949, 21494397, 22528367, 22459535, 20012354
- EGFR (epidermal growth factor receptor): PMID 20601803, 24166282, 23649189, 24829859, 21278435
- CDT1 (chromatin licensing and DNA replication factor 1): PMID 22331549, 23340299, 23585021, 20408828, 21374643, 21374643
- PR@: PMID 20229176, 20978949, 23559151, 21494397, 23310949
- GCK (glucokinase): PMID 22386239, 21984773, 23511791, 24048789, 21964003

Compound: Ixabepilone
